# H3K4me3_H9 (part 3 of 3)

Organism: Homo sapiens
Source: Harmonizome dataset Roadmap Epigenomics Histone Modification Site Profiles
Set type: histone modification site profile
Association: gene-histone modification site profile associations by modification of histone near gene in cell or tissue
Measurement: histone DNA-binding by ChIP-seq

Genes, continued:
RAB8A, RAB8B, RAB9B, RABEP2, RABEPK, RABGAP1L, RABGEF1, RABGGTA, RABL2A, RABL2B, RABL6, RAC2, RAC3, RAD1, RAD17, RAD18, RAD21L1, RAD23B, RAD50, RAD51, RAD51AP1, RAD51AP2, RAD51C, RAD51D, RAD52,
RAD54B, RAD54L, RAD9A, RAET1K, RAET1L, RALA, RALB, RALBP1, RALGAPA2, RALGAPB, RALGDS, RALY, RAMAC, RAMP1, RAMP2, RAMP3, RAN, RANBP1, RANBP10, RANBP2, RANBP3, RANGRF, RAP1A, RAP1GAP, RAP1GDS1,
RAP2A, RAP2B, RAP2C, RAPGEF3, RAPGEF4, RAPGEF5, RAPGEF6, RAPGEFL1, RARA, RARB, RARRES1, RARS2, RASA1, RASA2, RASA4, RASA4CP, RASAL2, RASD2, RASGEF1A, RASGEF1C, RASGRF1, RASGRF2, RASGRP1, RASL12, RASSF3,
RASSF4, RASSF5, RASSF6, RASSF8, RASSF9, RAVER1, RAVER2, RAX, RB1, RB1CC1, RBAK, RBAK-RBAKDN, RBBP4, RBBP7, RBCK1, RBFA, RBFOX2, RBIS, RBL1, RBM10, RBM12B-AS1, RBM18, RBM19, RBM23, RBM24,
RBM25, RBM33, RBM34, RBM38, RBM39, RBM42, RBM43, RBM47, RBM48, RBM4B, RBM7, RBM8A, RBMX2, RBP1, RBP4, RBP7, RBPMS, RBSN, RBX1, RCAN1, RCAN3, RCAN3AS, RCBTB1, RCE1, RCHY1,
RCOR1, RCSD1, RDM1, RDX, REC8, RECQL, RECQL4, RECQL5, REEP3, REEP4, REEP6, REL, RELA, RELB, RELCH, RELL1, RELL2, RELN, REM1, REM2, RENBP, REPS2, RER1, RERE, RERG,
RET, RETREG1, RETREG3, RETSAT, REV1, REV3L, REXO4, RFC2, RFFL, RFK, RFNG, RFPL2, RFT1, RFTN2, RFWD3, RFX1, RFX5, RFX6, RFX7, RFX8, RFXANK, RGL1, RGMA, RGN, RGS10,
RGS2, RGS22, RGS5, RGS7, RGS7BP, RGS9, RGS9BP, RHBDD1, RHBDD3, RHBDL3, RHBG, RHCG, RHEBL1, RHOBTB1, RHOBTB3, RHOD, RHOF, RHOG, RHOH, RHOJ, RHOQ, RHOT1, RHOV, RHPN1, RIBC2,
RIC1, RIC3, RICTOR, RIDA, RIIAD1, RILPL1, RILPL2, RIMKLA, RIMKLB, RIMOC1, RIMS1, RIMS3, RIMS4, RIN3, RIOK2, RIOX2, RIPK2, RIPOR2, RIPPLY3, RIT1, RITA1, RMC1, RMND1, RMND5A, RMND5B,
RMRP, RMST, RNASEH1, RNASEL, RNASET2, RNF111, RNF112, RNF113A, RNF115, RNF121, RNF135, RNF138P1, RNF139, RNF141, RNF144B, RNF157, RNF166, RNF167, RNF170, RNF180, RNF181, RNF187, RNF20, RNF207, RNF214,
RNF217-AS1, RNF224, RNF25, RNF32, RNF32-DT, RNF34, RNF6, RNFT1, RNFT2, RNGTT, RNH1, RNLS, RNMT, RNPC3, RNPS1, RNU4ATAC, RNU6ATAC, RO60, ROBO2, ROCK1, ROM1, ROMO1, ROPN1L, RPA1, RPAIN,
RPAP1, RPAP2, RPAP3, RPE, RPF1, RPF2, RPGRIP1L, RPIA, RPL10, RPL15, RPL21, RPL21P28, RPL23AP7, RPL23AP82, RPL24, RPL26L1, RPL30, RPL35A, RPL36AL, RPL7A, RPL7L1, RPN1, RPP25, RPP25L, RPP30,
RPP38-DT, RPP40, RPPH1, RPRD1B, RPRD2, RPS12, RPS13, RPS21, RPS25, RPS26, RPS27L, RPS28, RPS5, RPS6KA5, RPS6KA6, RPS6KB1, RPS6KC1, RPUSD1, RPUSD4, RRAGC, RREB1, RRM1, RRM2B, RRN3, RRN3P3,
RRP1, RRP15, RRP7A, RRP7BP, RRP8, RRP9, RSBN1L, RSF1, RSL1D1, RSPH1, RSPH10B, RSPH10B2, RSPH14, RSPH3, RSPH4A, RSPO4, RSPRY1, RSRC2, RSRP1, RSU1, RTCA, RTF1, RTF2, RTKN2, RTL10,
RTL4, RTL6, RTN4IP1, RTN4RL1, RTRAF, RTTN, RUFY1, RUFY2, RUNDC1, RUNDC3A, RUNDC3B, RUSC2, RUSF1, RUVBL1, RUVBL2, RWDD1, RWDD2A, RWDD3, RWDD4, RXFP3, RXRA, RXRG, RXYLT1, RYBP, RYK,
RYR3, S100A13, S100A16, S100A6, S100PBP, S1PR3, S1PR5, SACK1B, SACK1H, SAFB, SALL3, SAMD1, SAMD12, SAMD14, SAMD4B, SAMD8, SAMM50, SAMTOR, SANBR, SAP18, SAP30, SAP30BP, SAP30L, SAR1B, SARM1,
SARNP, SARS2, SART1, SART3, SASH1, SASS6, SAV1, SAXO2, SAXO6, SAYSD1, SBDSP1, SBF2, SBK2, SBSPON, SCAF1, SCAF11, SCAF4, SCAF8, SCAI, SCAMP1, SCAMP2, SCAMP4, SCAND2P, SCARA3, SCARB2,
SCARNA16, SCFD1, SCFD2, SCG3, SCGB1B2P, SCGN, SCLY, SCMH1, SCML1, SCML2, SCN3B, SCN4B, SCN5A, SCN8A, SCN9A, SCNM1, SCNN1B, SCNN1G, SCO1, SCPEP1, SCRIB, SCRN3, SCRT2, SCT, SCTR,
SCUBE1, SCUBE2, SCUBE3, SCYL1, SCYL2, SCYL3, SDC3, SDCBP, SDE2, SDF2, SDF2L1, SDF4, SDHA, SDHAF2, SDHAF4, SDHAP1, SDHAP2, SDHAP3, SDHC, SDHD, SDK1, SDR39U1, SEC11A, SEC11C, SEC14L4,
SEC16A, SEC22A, SEC22C, SEC23A, SEC23B, SEC23IP, SEC24A, SEC24B, SEC24D, SEC61A1, SEC61A2, SEC61B, SEC61G, SEC62, SECISBP2, SECISBP2L, SEH1L, SEL1L, SEL1L3, SELENBP1, SELENOF, SELENOI, SELENOM, SELENOS, SELENOT,
SELL, SEM1, SEMA3C, SEMA4A, SEMA4B, SEMA5A, SEMA6A, SEMA7A, SENP1, SENP3, SENP3-EIF4A1, SENP7, SEPSECS, SEPTIN10, SEPTIN11, SEPTIN3, SEPTIN5, SEPTIN6, SEPTIN7, SEPTIN7P2, SEPTIN8, SEPTIN9, SERAC1, SERF2, SERGEF,
SERHL, SERHL2, SERINC1, SERP1, SERP2, SERPINB1, SERPINE1, SERPINE2, SERTAD2, SESN3, SESTD1, SETBP1, SETD2, SETD3, SETD5, SETD6, SETD7, SETDB1, SETDB2, SETX, SEZ6, SF3A1, SF3A2, SF3B1, SF3B2,
SF3B6, SFMBT1, SFR1, SFSWAP, SFT2D1, SFT2D2, SFXN2, SFXN4, SGCB, SGCE, SGF29, SGMS1, SGO1, SGPP2, SGSH, SGTB, SH2B1, SH2B3, SH2D4A, SH2D5, SH3BGRL2, SH3BP1, SH3GL2, SH3GLB1, SH3KBP1,
SH3PXD2A, SH3PXD2B, SH3RF1, SH3RF2, SH3RF3, SHANK3, SHARPIN, SHC2, SHC3, SHC4, SHE, SHH, SHISA2, SHISA4, SHISA5, SHISA8, SHISAL2A, SHOC2, SHOX, SHOX2, SHPK, SHPRH, SHQ1, SHROOM2, SHROOM4,
SIAH1, SIDT2, SIK1, SIK3, SIKE1, SIL1, SIPA1, SIPA1L3, SIRAL1, SIRT2, SIRT3, SIRT5, SIX2, SIX3, SIX5, SKA2, SKAP1, SKAP2, SKIC3, SKIC8, SKOR1, SKP2, SLAIN2, SLBP, SLC10A3,
SLC10A7, SLC12A2, SLC12A8, SLC12A9, SLC13A4, SLC13A5, SLC15A2, SLC15A3, SLC15A4, SLC16A12, SLC16A13, SLC16A5, SLC16A9, SLC17A5, SLC17A6, SLC17A8, SLC18A2, SLC18B1, SLC19A1, SLC19A3, SLC1A1, SLC20A1, SLC20A2, SLC22A15, SLC22A17,
SLC22A23, SLC22A4, SLC22A5, SLC24A3, SLC25A1, SLC25A11, SLC25A12, SLC25A13, SLC25A14, SLC25A15, SLC25A16, SLC25A19, SLC25A20, SLC25A21, SLC25A23, SLC25A25, SLC25A27, SLC25A28, SLC25A29, SLC25A32, SLC25A4, SLC25A40, SLC25A42, SLC25A43, SLC25A44,
SLC25A46, SLC25A48, SLC25A5, SLC25A5-AS1, SLC25A51, SLC26A11, SLC26A2, SLC26A6, SLC27A1, SLC27A4, SLC27A6, SLC29A1, SLC29A2, SLC29A4, SLC2A10, SLC2A12, SLC2A4, SLC2A6, SLC30A1, SLC30A10, SLC30A2, SLC30A3, SLC30A4, SLC30A6, SLC30A9,
SLC31A1, SLC31A2, SLC33A2, SLC34A2, SLC35A1, SLC35A3, SLC35A4, SLC35A5, SLC35B1, SLC35B3, SLC35D2, SLC35D3, SLC35E1, SLC35E2A, SLC35E2B, SLC35E4, SLC35F1, SLC35F3, SLC35H1, SLC37A2, SLC38A10, SLC38A12, SLC38A4, SLC38A6, SLC38A9,
SLC39A11, SLC39A13, SLC39A14, SLC39A3, SLC39A9, SLC40A1, SLC41A1, SLC44A3, SLC46A2, SLC46A3, SLC47A1, SLC48A1, SLC49A3, SLC49A4, SLC4A11, SLC4A1AP, SLC4A3, SLC4A4, SLC50A1, SLC52A1, SLC52A2, SLC5A3, SLC5A6, SLC5A7, SLC60A1,
SLC60A2, SLC66A1, SLC66A1LP, SLC66A2, SLC66A3, SLC6A1, SLC6A11, SLC6A17, SLC6A20, SLC6A3, SLC6A7, SLC6A9, SLC71A1, SLC71A2, SLC71A3P, SLC75A1, SLC7A2, SLC7A4, SLC7A6, SLC7A6OS, SLC7A7, SLC9A1, SLC9A2, SLC9A6, SLC9A7P1,
SLC9A8, SLC9B1, SLCO1A2, SLCO3A1, SLCO4A1, SLF1, SLFN11, SLFN12, SLFN12L, SLFN13, SLFN5, SLIRP, SLIRP-OT1, SLIT2, SLIT3, SLITRK2, SLITRK5, SLK, SLMAP, SLMO2-ATP5E, SLX1A-SULT1A3, SLX1B-SULT1A4, SLX4, SMAD3, SMAD4,
SMAD6, SMAD7, SMAGP, SMARCA4, SMARCAL1, SMARCC2, SMARCD1, SMARCD3, SMARCE1, SMC1A, SMC1B, SMC2, SMC3, SMC5, SMC6, SMCHD1, SMCO4, SMG1, SMG5, SMG6, SMG7-AS1, SMG9, SMIM10, SMIM10L2A, SMIM11,
SMIM13, SMIM14, SMIM15, SMIM20, SMIM24, SMIM26, SMIM29, SMIM43, SMIM5, SMIM7, SMIM8, SMO, SMOC1, SMOC2, SMPD1, SMPD2, SMPD3, SMTN, SMU1, SMUG1, SMYD2, SMYD3, SMYD4, SNAI2, SNAP29,
SNAPC3, SNAPIN, SNCAIP, SND1, SNED1, SNF8, SNHG1, SNHG10, SNHG7, SNHG8, SNORA13, SNORA14B, SNORA16A, SNORA21, SNORA24, SNORA26, SNORA3A, SNORA3B, SNORA50C, SNORA71D, SNORA7A, SNORA9, SNORD104, SNORD27, SNORD35B,
SNORD45A, SNORD46, SNORD49B, SNORD50A, SNORD50B, SNORD54, SNORD58A, SNORD58B, SNORD68, SNORD75, SNORD76, SNPH, SNRK, SNRNP200, SNRNP25, SNRNP40, SNRNP48, SNRPD2, SNRPD3, SNRPF, SNRPN, SNTG2, SNW1, SNX10, SNX13,
SNX14, SNX15, SNX17, SNX19, SNX24, SNX29, SNX3, SNX30, SNX31, SNX32, SNX5, SNX6, SNX7, SNX8, SOAT1, SOBP, SOCS4, SOCS5, SOD2, SOD3, SON, SORBS3, SORCS1, SORCS3, SORT1,
SOS2, SOWAHC, SOWAHD, SOX1, SOX11, SOX12, SOX15, SOX2, SOX5, SOX8, SP110, SP2, SP4, SPA17, SPACA9, SPAG16, SPAG17, SPAG5, SPAG5-AS1, SPAG9, SPAST, SPATA17, SPATA2, SPATA20, SPATA24,
SPATA32, SPATA33, SPATA4, SPATA6L, SPATA7, SPATC1L, SPC24, SPC25, SPCS1, SPDYA, SPECC1, SPEF2, SPEG, SPG21, SPG7, SPIB, SPICE1, SPIDR, SPIN1, SPIN2B, SPIN3, SPINDOC, SPINK2, SPIRE1, SPIRE2,
SPMIP4, SPMIP5, SPNS1, SPOCD1, SPOPL, SPOUT1, SPPL2A, SPPL2B, SPR, SPRED1, SPRING1, SPRTN, SPRY2, SPRY3, SPRYD3, SPRYD7, SPSB3, SPSB4, SPTLC1, SPTSSA, SPTSSB, SPTY2D1, SQOR, SQSTM1, SRCAP,
SRCIN1, SRD5A1, SREK1, SREK1IP1, SRGAP1, SRM, SRP14, SRP72, SRPRA, SRPX, SRR, SRRD, SRRM1, SRRM3, SRSF10, SRSF11, SRSF12, SRSF6, SRXN1, SS18, SSBP1, SSBP2, SSC4D, SSH1, SSH2,
SSH3, SSNA1, SSR4, SSTR3, SSTR4, SSTR5, SSU72, ST13, ST20-MTHFS, ST3GAL1, ST3GAL2, ST3GAL4, ST3GAL5, ST6GALNAC2, ST6GALNAC3, ST6GALNAC6, ST7-OT4, ST7L, ST8SIA1, ST8SIA2, ST8SIA5, ST8SIA6, STAC, STAG1, STAG3L1,
STAG3L2, STAG3L4, STAM, STAM2, STAMBPL1, STAR, STARD10, STARD3NL, STARD4, STARD5, STARD7, STARD8, STARD9, STAT2, STAT3, STAT5B, STEAP1, STEAP1B, STEAP2, STEAP3, STEAP4, STIL, STIM1, STK10, STK11IP,
STK16, STK25, STK32A, STK32B, STK32C, STK33, STK36, STK38, STK39, STK40, STMN3, STMP1, STN1, STOM, STOML2, STON1, STOX1, STPG2, STRA13, STRADB, STRIP2, STRN, STRN3, STT3A, STT3B,
STX11, STX12, STX16, STX16-NPEPL1, STX17, STX18, STX1B, STX4, STX7, STX8, STXBP4, STXBP6, STYK1, STYXL1, STYXL2, SUB1, SUCLA2, SUCLG1, SUCLG2, SUCO, SUGCT, SUGP1, SUGP2, SUGT1, SUGT1P1,
SUGT1P3, SULT1C2, SUMF1, SUMO3, SUN1, SUN2, SUOX, SUPT20H, SUPT3H, SUPT4H1, SUPT6H, SUPT7L, SUPV3L1, SURF1, SURF2, SURF4, SUSD1, SUSD4, SUSD6, SUV39H1, SUV39H2, SV2C, SVEP1, SVIL, SVIP,
SVOP, SWAP70, SWI5, SWSAP1, SWT1, SYBU, SYCE2, SYCE3, SYDE1, SYDE2, SYF2, SYK, SYN2, SYNC, SYNCRIP, SYNDIG1L, SYNGR1, SYNJ1, SYNJ2, SYNPO2, SYNRG, SYS1, SYS1-DBNDD2, SYT14, SYT15,
SYT2, SYT4, SYTL1, SYTL2, SYVN1, SZT2, TAB1, TAB3, TACO1, TACR3, TACSTD2, TADA2A, TADA3, TAF1, TAF13, TAF15, TAF1A, TAF1C, TAF1D, TAF2, TAF3, TAF4, TAF5, TAF5L, TAF6L,
TAF9B, TALDO1, TAMALIN, TAMM41, TANGO2, TAOK1, TAPT1, TARS1, TARS2, TASOR, TASP1, TATDN1, TATDN3, TAX1BP3, TBC1D1, TBC1D10A, TBC1D16, TBC1D17, TBC1D2, TBC1D20, TBC1D22A, TBC1D23, TBC1D24, TBC1D25, TBC1D31,
TBC1D7, TBC1D8, TBC1D8B, TBC1D9, TBC1D9B, TBCB, TBCC, TBCCD1, TBCD, TBCK, TBK1, TBPL2, TBX2, TBX20, TBX21, TBX3, TBX6, TBXA2R, TCAF2, TCAIM, TCEA3, TCEAL2, TCEANC, TCEANC2, TCERG1L,
TCF12, TCF24, TCF25, TCF3, TCF7, TCIRG1, TCN2, TCP1, TCP11L2, TCTN1, TCTN2, TDP1, TDP2, TDRD10, TDRKH, TEAD2, TEAD3, TEC, TECPR1, TECPR2, TEDC2, TEKT1, TEKT2, TEKT3, TEKT4,
TEKTL1, TELO2, TEN1, TEN1-CDK3, TENT2, TENT4B, TENT5A, TEP1, TEPSIN, TERF2, TERT, TES, TESK1, TET2, TEX2, TEX22, TEX26, TEX264, TEX30, TEX9, TFAM, TFAP2A, TFB1M, TFB2M, TFCP2L1,
TFDP2, TFIP11, TFPI2, TFPT, TGFA, TGFBR1, TGFBR2, TGIF2, TGM1, TGM2, TGS1, THADA, THAP1, THAP10, THAP2, THAP4, THAP5, THAP6, THAP7, THAP7-AS1, THAP8, THBD, THBS1, THBS4, THEM4,
THEM6, THNSL1, THNSL2, THOC1, THOC5, THOC7, THRAP3, THRB, THSD1P1, THUMPD3, THYN1, TIAM1, TICAM1, TICAM2, TIFA, TIGAR, TIGD1, TIGD3, TIGD4, TIGD5, TIGD6, TIGD7, TIMELESS, TIMM10, TIMM17A,
TIMM17B, TIMM21, TIMM22, TIMM23, TIMM29, TIMM44, TIMM8B, TIMM9, TIMMDC1, TINAGL1, TINCR, TINF2, TIPIN, TIRAP, TJAP1, TKFC, TLCD1, TLCD2, TLCD3A, TLCD3B, TLCD4-RWDD3, TLE1, TLE3, TLE6, TLK2,
TLR2, TLR5, TLR8-AS1, TM2D3, TM6SF1, TM6SF2, TM9SF1, TM9SF2, TM9SF3, TMA16, TMA7, TMBIM1, TMBIM4, TMC4, TMC5, TMC7, TMCC1, TMCO1, TMCO4, TMCO6, TMED1, TMED2, TMED4, TMED8, TMEFF2,
TMEM101, TMEM106A, TMEM106B, TMEM106C, TMEM107, TMEM108, TMEM116, TMEM117, TMEM120A, TMEM120B, TMEM121, TMEM121B, TMEM126A, TMEM126B, TMEM127, TMEM128, TMEM130, TMEM131, TMEM131L, TMEM132C, TMEM135, TMEM138, TMEM139, TMEM141, TMEM143,
TMEM144, TMEM147, TMEM14C, TMEM150C, TMEM151B, TMEM154, TMEM160, TMEM161B, TMEM164, TMEM167A, TMEM167B, TMEM169, TMEM171, TMEM175, TMEM176A, TMEM179, TMEM179B, TMEM18, TMEM183A, TMEM183BP, TMEM184C, TMEM185B, TMEM186, TMEM192, TMEM196,
TMEM203, TMEM205, TMEM208, TMEM209, TMEM213, TMEM214, TMEM215, TMEM219, TMEM220, TMEM222, TMEM230, TMEM232, TMEM234, TMEM240, TMEM243, TMEM25, TMEM250, TMEM255B, TMEM266, TMEM267, TMEM37, TMEM38B, TMEM39A, TMEM39B, TMEM42,
TMEM43, TMEM44, TMEM45A, TMEM45B, TMEM50A, TMEM50B, TMEM52, TMEM53, TMEM54, TMEM59, TMEM59L, TMEM60, TMEM61, TMEM63B, TMEM63C, TMEM67, TMEM68, TMEM70, TMEM72-AS1, TMEM74, TMEM79, TMEM80, TMEM86A, TMEM87A, TMEM87B,
TMEM8B, TMEM97, TMEM9B, TMIE, TMLHE, TMOD2, TMPPE, TMPRSS12, TMSB10, TMT1B, TMTC2, TMTC3, TMTC4, TMX2, TMX2-CTNND1, TMX3, TNC, TNFAIP1, TNFAIP3, TNFAIP8, TNFRSF11B, TNFRSF18, TNFRSF1B, TNFRSF6B, TNFSF12,
TNFSF12-TNFSF13, TNK1, TNKS2, TNPO3, TNR, TNRC6B, TOLLIP, TOM1L1, TOM1L2, TOMM20L, TOMM22, TONSL, TOP1MT, TOP2B, TOP3A, TOP3B, TOP6BL, TOPBP1, TOR4A, TOX, TOX4, TP53, TP53BP1, TP53INP1, TP53INP2,
TP53TG1, TPCN1, TPCN2, TPH2, TPI1P2, TPM2, TPMT, TPPP, TPR, TPRA1, TPRKB, TPT1, TRABD, TRABD2A, TRADD, TRAF1, TRAF2, TRAF3, TRAF3IP2-AS1, TRAFD1, TRAIP, TRAK2, TRAM1L1, TRANK1, TRAP1,
TRAPPC1, TRAPPC10, TRAPPC11, TRAPPC13, TRAPPC2, TRAPPC2B, TRAPPC2L, TRAPPC4, TRAPPC8, TRERF1, TREX1, TRHDE, TRIAP1, TRIM14, TRIM17, TRIM2, TRIM21, TRIM23, TRIM32, TRIM37, TRIM41, TRIM44, TRIM45, TRIM52, TRIM54,
TRIM56, TRIM59, TRIM61, TRIM62, TRIM7, TRIM8, TRIP12, TRIP13, TRMO, TRMT10B, TRMT11, TRMT1L, TRMT2B, TRMT44, TRMT6, TRMT61B, TRNAU1AP, TRNT1, TROAP, TRPA1, TRPC1, TRPC4, TRPC5, TRPC7, TRPM3,
TRPV2, TRPV4, TRPV6, TSC1, TSC2, TSC22D3, TSEN15, TSEN2, TSEN34, TSEN54, TSG101, TSGA10, TSGA10IP, TSHR, TSLIG2, TSLIG3A, TSLIG3C, TSN, TSNARE1, TSNAX, TSNAX-DISC1, TSPAN11, TSPAN14, TSPAN15, TSPAN19,
TSPAN2, TSPAN33, TSPAN5, TSPYL2, TSPYL3, TSR3, TSSK3, TST, TSTD2, TTBK1, TTBK2, TTC12, TTC13, TTC14, TTC21A, TTC21B, TTC22, TTC23L, TTC27, TTC28, TTC28-AS1, TTC29, TTC3, TTC33, TTC39A,
TTC41P, TTC5, TTC7A, TTC7B, TTC8, TTC9B, TTF2, TTI2, TTK, TTLL12, TTLL13, TTLL3, TTLL5, TTLL6, TTLL7, TTLL9, TTPA, TTPAL, TUBA4A, TUBA8, TUBB2A, TUBB4A, TUBB4B, TUBB6, TUBD1,
TUBE1, TUBG1, TUBGCP3, TUBGCP5, TUBGCP6, TUFM, TUG1, TULP3, TUT1, TUT4, TVP23B, TWF1, TWF2, TWIST1, TWIST2, TWNK, TWSG1, TXLNA, TXLNG, TXN, TXN2, TXNDC11, TXNDC16, TXNDC17, TXNL1,
TXNL4A, TXNRD1, TXNRD2, TXNRD3, TYK2, TYMS, TYRO3, TYW1, TYW3, TYW5, U2AF1, U2AF1L4, U2SURP, UACA, UAP1, UBA6, UBAC2-AS1, UBALD1, UBAP2L, UBB, UBE2A, UBE2C, UBE2D1, UBE2D3, UBE2D4,
UBE2E2, UBE2G2, UBE2J1, UBE2K, UBE2M, UBE2N, UBE2Q2P1, UBE2QL1, UBE2R2, UBE2V1, UBE2V2, UBE2W, UBE3A, UBE3B, UBE4A, UBFD1, UBL7, UBN2, UBR4, UBR7, UBTD1, UBXN10, UBXN11, UBXN2A, UBXN6,
UBXN7, UBXN8, UCHL3, UCHL5, UCKL1, UCP1, UCP2, UEVLD, UFC1, UFD1, UFL1, UFM1, UFSP2, UGCG, UGDH, UGGT1, UGGT2, UGT3A2, UHRF2, ULBP3, ULK2, ULK3, ULK4, UMPS, UNC13B,
UNC50, UNC5A, UNC80, UNC93B1, UPF2, UPF3A, UPF3B, UPK3A, UQCR10, UQCR11, UQCRC1, UQCRC2, UQCRQ, URB1, URB1-DT, URB2, URGCP, UROS, USE1, USF1, USF2, USHBP1, USO1, USP10, USP13,
USP15, USP18, USP2, USP20, USP24, USP25, USP3, USP31, USP34, USP35, USP36, USP4, USP42, USP43, USP48, USP51, USP53, USP6NL, USP7, USP8, USPL1, UTF1, UTP14A, UTP18, UTP20,
UTP23, UTP25, UTP6, VAC14, VAMP1, VAMP2, VAMP3, VAMP4, VAMP7, VAPA, VASH1, VAV3, VBP1, VCF1, VCF2, VDAC3, VDR, VEGFB, VEGFC, VEZF1, VEZT, VGLL2, VIPR2, VIRMA, VLDLR,
VMA12, VMA21, VMA22, VMP1, VOPP1, VPS13B, VPS16, VPS26A, VPS26B, VPS26C, VPS28, VPS33A, VPS35L, VPS37A, VPS37C, VPS39, VPS45, VPS4A, VPS4B, VPS50, VPS53, VPS54, VRK2, VRK3, VSIR,
VSTM2A, VSTM2L, VSTM4, VSTM5, VTI1A, VTI1B, VTRNA1-3, VWA1, VWA3B, VWA5A, VWA8, WAPL, WARS2, WASF1, WASF3, WASHC2A, WASHC2C, WASHC3, WASHC5, WBP1, WBP11, WBP1L, WBP2, WDFY2, WDFY3,
WDFY3-AS2, WDHD1, WDPCP, WDR1, WDR11, WDR12, WDR17, WDR18, WDR19, WDR20, WDR24, WDR26, WDR27, WDR3, WDR33, WDR35, WDR37, WDR38, WDR4, WDR45, WDR48, WDR5, WDR53, WDR54, WDR55,
WDR59, WDR5B, WDR62, WDR7, WDR72, WDR74, WDR75, WDR77, WDR83OS, WDR86, WDR87, WDR89, WDR91, WDR93, WDSUB1, WFIKKN1, WFS1, WHAMMP2, WHAMMP3, WHRN, WIF1, WIPF1, WIPF2, WIPI1, WNK1,
WNK2, WNK3, WNT2, WNT3A, WNT4, WNT6, WNT7B, WNT9A, WRN, WSB2, WSCD1, WSCD2, WTIP, WWC1, WWC2-AS2, WWC3, WWOX, WWP1, XK, XKR7, XKR8, XKRX, XPA, XPC, XPNPEP3,
XPO4, XPO5, XPO6, XPO7, XRCC1, XRCC2, XRCC4, XRCC5, XRCC6, XRN1, XTBD1, XXYLT1, XYLB, YAE1, YAF2, YBEY, YBX1, YBX2, YBX3P1, YES1, YIF1A, YIPF1, YIPF2, YIPF3, YIPF4,
YIPF5, YIPF6, YJU2, YJU2B, YPEL1, YPEL2, YRDC, YTHDC2, YTHDF3, YWHAB, YWHAH-AS1, YWHAQ, YY1, YY1AP1, ZBBX, ZBED11, ZBED3, ZBED5, ZBED8, ZBTB1, ZBTB16, ZBTB2, ZBTB20, ZBTB21, ZBTB25,
ZBTB26, ZBTB3, ZBTB35, ZBTB39, ZBTB40, ZBTB42, ZBTB43, ZBTB44, ZBTB45, ZBTB48, ZBTB49, ZBTB5, ZBTB6, ZBTB7C, ZBTB8B, ZC2HC1A, ZC2HC1C, ZC3H12C, ZC3H13, ZC3H18, ZC3H3, ZC3H7A, ZC3H8, ZC3HAV1L, ZC3HC1,
ZCCHC10, ZCCHC12, ZCCHC14, ZCCHC17, ZCCHC18, ZCCHC2, ZCCHC24, ZCCHC7, ZCCHC9, ZCRB1, ZDHHC1, ZDHHC12, ZDHHC14, ZDHHC15, ZDHHC16, ZDHHC17, ZDHHC21, ZDHHC22, ZDHHC23, ZDHHC3, ZDHHC4, ZDHHC5, ZDHHC6, ZDHHC7, ZDHHC8,
ZDHHC8BP, ZER1, ZFAND1, ZFAND2A, ZFAND2B, ZFAND3, ZFAND4, ZFAT, ZFC3H1, ZFHX3, ZFP1, ZFP2, ZFP28, ZFP3, ZFP30, ZFP41, ZFP62, ZFP69, ZFP69B, ZFP90, ZFP91, ZFP91-CNTF, ZFPL1, ZFPM2, ZFR,
ZFTA, ZFYVE1, ZFYVE16, ZFYVE21, ZFYVE9, ZGRF1, ZHX1-C8orf76, ZHX2, ZIC3, ZIK1, ZKSCAN2, ZKSCAN7, ZMAT3, ZMIZ1, ZMPSTE24, ZMYM2, ZMYM5, ZMYM6, ZMYND10, ZMYND12, ZMYND19, ZMYND8, ZNF10, ZNF107, ZNF112,
ZNF114, ZNF132, ZNF133, ZNF134, ZNF138, ZNF140, ZNF141, ZNF142, ZNF143, ZNF148, ZNF160, ZNF165, ZNF17, ZNF174, ZNF18, ZNF182, ZNF189, ZNF197, ZNF202, ZNF211, ZNF213, ZNF214, ZNF215, ZNF22-AS1, ZNF222,
ZNF223, ZNF226, ZNF229, ZNF23, ZNF230, ZNF232, ZNF234, ZNF24, ZNF248, ZNF25, ZNF250, ZNF252P, ZNF252P-AS1, ZNF260, ZNF263, ZNF264, ZNF266, ZNF271P, ZNF280A, ZNF280D, ZNF283, ZNF285, ZNF286A, ZNF286B, ZNF295-AS1,
ZNF3, ZNF300, ZNF302, ZNF317, ZNF318, ZNF322, ZNF324, ZNF324B, ZNF331, ZNF333, ZNF33B, ZNF341, ZNF343, ZNF345, ZNF346, ZNF350, ZNF354C, ZNF362, ZNF365, ZNF367, ZNF37BP, ZNF382, ZNF385D, ZNF395, ZNF396,
ZNF397, ZNF398, ZNF408, ZNF41, ZNF410, ZNF415, ZNF417, ZNF420, ZNF425, ZNF426, ZNF428, ZNF429, ZNF43, ZNF432, ZNF433, ZNF438, ZNF440, ZNF441, ZNF442, ZNF444, ZNF445, ZNF45, ZNF451, ZNF454, ZNF460,
ZNF461, ZNF467, ZNF468, ZNF470, ZNF471, ZNF473, ZNF473CR, ZNF48, ZNF480, ZNF484, ZNF487, ZNF488, ZNF490, ZNF491, ZNF492, ZNF501, ZNF502, ZNF506, ZNF507, ZNF510, ZNF511, ZNF512B, ZNF519, ZNF525, ZNF527,
ZNF528, ZNF529, ZNF530, ZNF543, ZNF544, ZNF546, ZNF547, ZNF554, ZNF555, ZNF557, ZNF559-ZNF177, ZNF561, ZNF563, ZNF564, ZNF565, ZNF566, ZNF568, ZNF57, ZNF571, ZNF572, ZNF573, ZNF576, ZNF577, ZNF582, ZNF584,
ZNF585A, ZNF585B, ZNF586, ZNF592, ZNF594, ZNF597, ZNF600, ZNF605, ZNF610, ZNF611, ZNF613, ZNF614, ZNF615, ZNF618, ZNF619, ZNF620, ZNF621, ZNF622, ZNF623, ZNF629, ZNF630, ZNF639, ZNF658, ZNF660, ZNF664,
ZNF664-RFLNA, ZNF668, ZNF671, ZNF672, ZNF677, ZNF678, ZNF682, ZNF684, ZNF69, ZNF697, ZNF7, ZNF70, ZNF700, ZNF701, ZNF702P, ZNF706, ZNF707, ZNF709, ZNF71, ZNF710, ZNF717, ZNF721, ZNF726, ZNF74, ZNF740,
ZNF747, ZNF749, ZNF75A, ZNF75D, ZNF76, ZNF763, ZNF764, ZNF765, ZNF768, ZNF77, ZNF774, ZNF775, ZNF777, ZNF778, ZNF781, ZNF782, ZNF783, ZNF784, ZNF786, ZNF789, ZNF79, ZNF790, ZNF791, ZNF793, ZNF8,
ZNF800, ZNF804A, ZNF804B, ZNF808, ZNF81, ZNF815P, ZNF816, ZNF816-ZNF321P, ZNF823, ZNF829, ZNF83, ZNF830, ZNF833P, ZNF835, ZNF837, ZNF843, ZNF845, ZNF846, ZNF853, ZNF879, ZNF883, ZNG1C, ZNG1E, ZNHIT1, ZNRF3,
ZP3, ZRANB3, ZRSR2, ZSCAN1, ZSCAN16, ZSCAN20, ZSCAN21, ZSCAN22, ZSCAN25, ZSCAN30, ZSCAN31, ZSCAN32, ZSWIM1, ZSWIM2, ZSWIM3, ZSWIM4, ZSWIM6, ZSWIM7, ZWINT, ZXDC, ZYX, ZZZ3
